ankyrin-B-related cardiac arrhythmia
Drosophila melanogaster, Alliance of Genome Resources disease annotations

A heart disease characterized by a broad spectrum of cardiac arrhythmias including; bradycardia, sinus arrhythmia, delayed conduction/conduction block, idiopathic ventricular fibrillation, and catecholaminergic polymorphic ventricular tachycardia that has material basis in heterozygous mutation in the ANK2 gene on chromosome 4q25-q26.

Identifier: DOID:0111700
Synonyms: ANK2-RELATED DISORDER; ankyrin-B syndrome
Parent terms: is a autosomal dominant disease; is a Cardiac Arrhythmias
Evidence codes: IEA electronic annotation

Associated genes (2):
- Ank (Ankyrin): implicated via orthology, IEA based on ANK2 (Hsa), Ank2 (Mmu)
- Ank2 (Ankyrin 2): implicated via orthology, IEA based on ANK2 (Hsa), Ank2 (Mmu)
